PMC7920452 F4
Homo sapiens, Enrichr library PFOCR Pathways 2023

Study: PMC7920452
Set type: genes read from a pathway figure of a published paper
Resource: https://pfocr.wikipathways.org/

Genes (36):
SOX2, NOTCH3, KLK1B11, KLK1B4, CCL26, KLK1B5, ADRA2A, KLK1B22, CCL27, DLL3, KLK1B9, KRT14, KLK1B8, KLK1, KLK1B24, KLK1B16, ERBB3, KLK1B21, KLK1B3, KLK1B27, KLK3, MAK, FGFR4, KRT6A, KLK1B1,
GM13306, CCL27B, PLOD2, KLK5, RXFP3, KLK1B26, CCNE1, DAB2IP, KRT6B, CYP24A1, TGFB2
